Organism: Mus musculus
Source: miEAA, miRTarBase mature

microRNAs (9):
mmu-miR-126a-5p, mmu-miR-19a-3p, mmu-miR-19b-3p, mmu-miR-340-5p, mmu-miR-344d-3p, mmu-miR-344e-3p, mmu-miR-3970, mmu-miR-410-3p, mmu-miR-5119

microRNA set: Ttc39b
